Disease: neuroblastoma
Species: Mus musculus
Database: Rat Genome Database disease ontology annotations
Description: An autonomic nervous system neoplasm that derives from immature nerve cells.
Identifier: DOID:769
Synonyms: neuroblastomas
Parent terms: is a autonomic nervous system neoplasm; is a Primitive Peripheral Neuroectodermal Tumors; is a Neuroblastic Tumor
Child terms with annotated genes: central nervous system neuroblastoma (2); olfactory neuroblastoma (1); ganglioneuroblastoma (3); Neuroblastoma 2 (1); Megalencephaly-Polydactyly Syndrome (1); Neuroblastoma 3 (1)
Evidence codes: EXP inferred from experiment; IAGP association of genotype and phenotype; IMP mutant phenotype; ISO sequence orthology

Genes annotated directly (90):
- Nodal (nodal growth differentiation factor): ISO PMID:30985990
- Bche (butyrylcholinesterase): ISO from CTD PMID:2317787
- Il1b (interleukin 1 beta): ISO from CTD PMID:34626302
- Kras (Kras proto-oncogene, GTPase): ISO from ClinVar PMID:15696205; ISO from CTD PMID:26121086
- Birc3 (baculoviral IAP repeat-containing 3): ISO from CTD PMID:34626302
- Alk (anaplastic lymphoma kinase): ISO from ClinVar PMID:18923523; ISO from CTD PMID:20576349
- Chd6 (chromodomain helicase DNA binding protein 6): ISO from CTD PMID:18577749
- Chaf1a (chromatin assembly factor 1, subunit A): ISO PMID:24335960 | disease progression, ISO PMID:24335960
- Ntrk1 (neurotrophic tyrosine kinase, receptor, type 1): ISO from CTD PMID:16989911 | disease progression, ISO PMID:8433391
- Mmp9 (matrix metallopeptidase 9): ISO from CTD PMID:34626302
- Th (tyrosine hydroxylase): ISO from CTD PMID:25174395
- Tnfsf10 (tumor necrosis factor (ligand) superfamily, member 10): ISO from CTD PMID:16820965
- Tbx2 (T-box 2): ISO from CTD PMID:30127528
- Trp53 (transformation related protein 53): EXP from CTD PMID:15814359
- Ptpn14 (protein tyrosine phosphatase, non-receptor type 14): ISO from CTD PMID:26121086
- Pink1 (PTEN induced putative kinase 1): ISO from CTD PMID:23334666
- Rassf1 (Ras association (RalGDS/AF-6) domain family member 1): ISO PMID:12222680; ISO PMID:17325427
- Pik3r1 (phosphoinositide-3-kinase regulatory subunit 1): ISO from ClinVar PMID:16822308
- Isl1 (ISL1 transcription factor, LIM/homeodomain): ISO from CTD PMID:30127528
- Nt5e (5' nucleotidase, ecto): ISO from CTD PMID:34773529
- Hace1 (HECT domain and ankyrin repeat containing, E3 ubiquitin protein ligase 1): ISO from CTD PMID:22941191
- Crebbp (CREB binding protein): ISO from ClinVar PMID:23334666
- Ptpn11 (protein tyrosine phosphatase, non-receptor type 11): ISO from CTD PMID:23334666
- Ifnb1 (interferon beta 1, fibroblast): ISO from CTD PMID:16115947
- Chd5 (chromodomain helicase DNA binding protein 5): ISO from CTD PMID:26121086
- Il18 (interleukin 18): susceptibility, IMP PMID:16428511
- Aurka (aurora kinase A): ISO from CTD PMID:22588779
- Gnas (GNAS complex locus): ISO from CTD PMID:20862257
- Rela (Rela proto-oncogene, NFKB subunit): ISO from CTD PMID:34626302
- Igf1r (insulin-like growth factor I receptor): ISO PMID:17121898
- Ptch1 (patched 1): ISO from ClinVar PMID:25741868
- Nsd1 (nuclear receptor-binding SET-domain protein 1): severity, ISO PMID:20018718
- Hand2 (heart and neural crest derivatives expressed 2): ISO from CTD PMID:30127528
- Arid1b (AT-rich interaction domain 1B): ISO from CTD PMID:23202128; ISO PMID:23202128
- H3c14 (H3 clustered histone 14): ISO from ClinVar PMID:23539183
- Myb (Myb proto-oncogene, transcription factor): ISO from CTD PMID:34626302
- Tert (telomerase reverse transcriptase): ISO from ClinVar PMID:23348503; ISO from CTD PMID:26523776
- Nras (Nras proto-oncogene, GTPase): ISO from ClinVar PMID:10821536; ISO from CTD PMID:23334666
- Atrx (ATRX, chromatin remodeler): ISO from ClinVar PMID:22416102; ISO from CTD PMID:23334666
- Nme1 (NME/NM23 nucleoside diphosphate kinase 1): ISO PMID:8047138
- Pramex1 (PRAME like, X-linked 1): severity, ISO PMID:15240516
- Tsc1 (TSC complex subunit 1): ISO from ClinVar PMID:25741868
- Mycn (Mycn proto-oncogene, bHLH transcription factor): ISO from CTD PMID:16051641
- Yap1 (yes-associated protein 1): ISO from CTD PMID:26121086
- Kif1b (kinesin family member 1B): ISO from CTD; ISO from OMIM; ISO from ClinVar PMID:17576681
- Nkain2 (Na+/K+ transporting ATPase interacting 2): severity, ISO PMID:24205241
- Cd44 (CD44 antigen): ISO from CTD PMID:34626302
- Fgfr1 (fibroblast growth factor receptor 1): ISO from ClinVar PMID:27993330
- Pik3ca (phosphatidylinositol-4,5-bisphosphate 3-kinase catalytic subunit alpha): ISO from ClinVar PMID:15016963
- Phox2b (paired-like homeobox 2b): ISO from ClinVar PMID:15516980; ISO from CTD PMID:25174395 | exacerbates, ISO PMID:26840262
- Psmd14 (proteasome (prosome, macropain) 26S subunit, non-ATPase, 14): ISO from CTD PMID:30871063
- Fgfr3 (fibroblast growth factor receptor 3): ISO from ClinVar PMID:28492532
- Max (Max protein): ISO from ClinVar PMID:11031250
- Met (met proto-oncogene, receptor tyrosine kinase): ISO from ClinVar; ISO from CTD PMID:16051641
- Mtfp1 (mitochondrial fission process 1): severity, ISO PMID:27765905
- Hgf (hepatocyte growth factor): ISO from CTD PMID:16051641
- Rassf5 (Ras association (RalGDS/AF-6) domain family member 5): ISO from CTD PMID:18452173
- Snrpe (small nuclear ribonucleoprotein E): severity, ISO PMID:17075126
- Bard1 (BRCA1 associated RING domain 1): ISO from CTD PMID:19412175
- Hras (Hras proto-oncogene, GTPase): ISO from CTD PMID:15814359
- Esr1 (estrogen receptor 1 (alpha)): ISO from CTD PMID:27366082
- Ntrk2 (neurotrophic tyrosine kinase, receptor, type 2): ISO from ClinVar; ISO from CTD PMID:16051641
- Nnat (neuronatin): ISO from CTD PMID:17762496
- Braf (B-Raf proto-oncogene, serine/threonine kinase): ISO from ClinVar PMID:12068308
- Smarca4 (SWI/SNF related, matrix associated, actin dependent regulator of chromatin, subfamily a, member 4): ISO from ClinVar PMID:25741868
- Birc2 (baculoviral IAP repeat-containing 2): ISO from CTD PMID:34626302
- Pak4 (p21 (RAC1) activated kinase 4): ISO from CTD PMID:29048629
- Scnn1a (sodium channel, nonvoltage-gated 1 alpha): disease progression, ISO PMID:21314941
- Dicer1 (dicer 1, ribonuclease type III): ISO from ClinVar PMID:22367537
- Dbh (dopamine beta hydroxylase): ISO from CTD PMID:25174395
- mt-Co2 (cytochrome c oxidase II, mitochondrial): ISO from CTD PMID:15492235
- Zfx (zinc finger protein X-linked): ISO from ClinVar PMID:25741868
- Chek2 (checkpoint kinase 2): ISO from CTD PMID:23334666
- Myc (Myc proto-oncogene, bHLH transcription factor): ISO from CTD PMID:34626302
- Alox5ap (arachidonate 5-lipoxygenase activating protein): ISO PMID:18591367
- Lmo1 (LIM domain only 1): ISO from ClinVar PMID:26560027
- Tnf (tumor necrosis factor): ISO from CTD PMID:34626302
- Dock8 (dedicator of cytokinesis 8): ISO from CTD PMID:26121086
- Arid1a (AT-rich interaction domain 1A): ISO from CTD PMID:23202128; ISO PMID:23202128
- Men1 (multiple endocrine neoplasia 1): ISO from ClinVar PMID:25741868
- Cdkn2a (cyclin dependent kinase inhibitor 2A): ISO from CTD PMID:15814359 | treatment, ISO PMID:24714808
- Ddx3x (DEAD box helicase 3, X-linked): ISO from ClinVar PMID:21779027
- Lin28b (lin-28 homolog B): IAGP from MouseDO; ISO from CTD PMID:22941191
- Abcb1a (ATP-binding cassette, sub-family B member 1A): ISO from CTD PMID:8761367
- Mipep (mitochondrial intermediate peptidase): ISO from ClinVar PMID:25741868
- Gata3 (GATA binding protein 3): ISO from CTD PMID:30127528
- Pecam1 (platelet/endothelial cell adhesion molecule 1): ISO PMID:22174364
- Igf2bp1 (insulin-like growth factor 2 mRNA binding protein 1): ISO from CTD PMID:37246217
- Sema3b (sema domain, immunoglobulin domain (Ig), short basic domain, secreted, (semaphorin) 3B): ISO from CTD PMID:17452250
- Cd55 (CD55 molecule, decay accelerating factor for complement): ISO PMID:10850450

Genes annotated directly: ISO from ClinVar (5):
- Map2k4 (mitogen-activated protein kinase kinase 4)
- Map2k7 (mitogen-activated protein kinase kinase 7)
- Phf6 (PHD finger protein 6)
- Rbm15 (RNA binding motif protein 15)
- Tsc2 (TSC complex subunit 2)

Shown not to apply (1):
- Trp73 (transformation related protein 73): no association, ISO PMID:9288759

Further genes annotated to more specific terms (3):
- Akt3 (Akt serine/threonine kinase 3)
- Dis3 (DIS3 homolog, exosome endoribonuclease and 3'-5' exoribonuclease)
- Hif1a (hypoxia inducible factor 1, alpha subunit)
